# Schwann cells, Heart

Organism: Homo sapiens
Source: ScType database
Tissue: Heart

Expressed markers (15):
- AP000797.3
- ARTN (artemin)
- ASPA (aspartoacylase)
- COL20A1 (collagen type XX alpha 1 chain)
- ERBB3 (erb-b2 receptor tyrosine kinase 3)
- FOXD3 (forkhead box D3)
- GFRA3 (GDNF family receptor alpha 3)
- INSC (INSC spindle orientation adaptor protein)
- LINC00466 (long independently transcribed non-coding RNA 466)
- MIA (MIA SH3 domain containing)
- MPZ (myelin protein zero)
- PMP2 (peripheral myelin protein 2)
- S100B (S100 calcium binding protein B)
- SOX10 (SRY-box transcription factor 10)
- TFAP2A (transcription factor AP-2 alpha)
